Organism: Macaca mulatta
Source: Gene Ontology annotations
Aspect: molecular function
Evidence codes: IEA electronic annotation

Genes annotated directly (1):
- URAH: enables, IEA

GO term: hydroxyisourate hydrolase activity
Catalysis of the reaction: 5-hydroxyisourate + H2O = 5-hydroxy-2-oxo-4-ureido-2,5-dihydro-1H-imidazole-5-carboxylate + H+.
Identifier: GO:0033971
Parent terms: is a hydrolase activity, acting on carbon-nitrogen (but not peptide) bonds, in cyclic amides
